primitive neuroectodermal tumor
Homo sapiens, Harmonizome dataset GWASdb SNP-Phenotype Associations

A tumor that originates in cells from the primitive neural crest. This group of tumors is characteirzed by the presence of primitive cells with elements of neuronal and/or glial differentiation. (Human Phenotype Ontology, HP_0030065)

Link: http://jjwanglab.org/gwasdb/gwasdb2/gwasdb2/go_trait/HP:0030065
Set type: phenotype
Association: gene-phenotype associations by manual GWAS curation
Measurement: genetic association by data aggregation from genome-wide association and other genetic association studies

Genes (62):
BARD1 CASC15 LMO1 HACE1 HSD17B12 LIN28B SLC24A3 RSRC1 CPZ XPO4 DDX4 IKZF1 CALCOCO2 IL31RA DNAH7 LRRC69 TIAM1 ABCA12 MORC3 STIM2 SLC39A10 LRP1B DRD1 SPHKAP JARID2
STK4 PEX14 RPRD2 NXPH1 SKIC2 NR5A2 PNLIP SLC22A4 GLCCI1 ATF6 NRSN1 NKAIN3 UGT1A10 IRF4 TOX SH3YL1 ABCC13 SLC67A1-AS MAMDC2 LOC285768 DDAH1 SDK1 KCTD10 MED13L KCNK10
MMAB SLC38A9 UBE3B ARHGAP26 TTLL6 SFTA3 DLGAP1 PLSCR3 MSRA EXT1 MVK DGKI
